ankylosing spondylitis 1
Homo sapiens, Alliance of Genome Resources disease annotations

A ankylosing spondylitis that has material basis in variation in the HLA-B27 allele on chromosome 6p21.3.

Identifier: DOID:0080603
Synonyms: SPDA1
Parent terms: is a ankylosing spondylitis
Evidence codes: IAGP association of genotype and phenotype

Associated genes (1):
- HLA-B (major histocompatibility complex, class I, B): implicated, IAGP
